Organism: Candida albicans SC5314
Source: Gene Ontology annotations
Aspect: molecular function
Evidence codes: IBA biological aspect of ancestor; IEA electronic annotation; IGI genetic interaction; ISA sequence alignment

Genes annotated directly (2):
- CNB1 (calcineurin regulatory subunit B): enables, IEA; IBA
- RCN1 (Rcn1p): enables, IGI with SGD:S000001642 PMID:19755168; ISA PMID:19755168; IBA

GO term: calcium-dependent protein serine/threonine phosphatase regulator activity
Binds to and modulates of the activity of the enzyme calcium-dependent protein serine/threonine phosphatase.
Identifier: GO:0008597
Parent terms: is a protein phosphatase regulator activity
